Organism: Xenopus tropicalis
Source: Alliance of Genome Resources disease annotations
Evidence codes: IEA electronic annotation

Associated genes (1):
- prrt2 (proline-rich transmembrane protein 2): implicated via orthology, IEA based on PRRT2 (Hsa)

Disease: benign familial infantile seizures 2
A benign familial infantile epilepsy that is characterized by afebrile partial complex or generalized tonic-clonic seizures occurring between 3 and 12 months of age with a good response to medication and no neurologic sequelae and that has material basis in mutation in the PRRT2 gene on chromosome 16p11.
Identifier: DOID:0081115
Synonyms: Benign Familial Infantile Convulsions 2; BFIC2; BFIS2
Parent terms: is a autosomal dominant disease; is a benign familial infantile epilepsy
